microRNA set: negative regulation of deoxyribonuclease activity (GO:0032076)
Species: Homo sapiens
Database: miEAA, GO Annotations indirect mature

microRNAs (95):
hsa-miR-548o-3p hsa-miR-2467-5p hsa-miR-6780a-5p hsa-miR-3689c hsa-miR-4772-3p hsa-miR-6835-5p hsa-miR-3975 hsa-miR-3188 hsa-miR-6134 hsa-miR-6499-3p hsa-miR-5582-3p hsa-miR-671-3p hsa-miR-744-3p hsa-miR-6884-5p hsa-miR-3613-3p hsa-miR-6752-5p hsa-miR-376c-3p hsa-miR-4537 hsa-miR-6831-5p hsa-miR-371b-5p hsa-miR-6736-3p hsa-miR-2276-3p hsa-miR-373-5p hsa-miR-145-5p hsa-miR-7106-5p
hsa-miR-3119 hsa-miR-6829-3p hsa-miR-6842-5p hsa-miR-7107-5p hsa-miR-6883-5p hsa-miR-4728-5p hsa-miR-371a-5p hsa-miR-7853-5p hsa-miR-372-5p hsa-miR-3929 hsa-miR-6836-3p hsa-miR-6787-3p hsa-miR-1323 hsa-miR-4707-5p hsa-miR-6501-5p hsa-miR-3192-5p hsa-miR-6778-3p hsa-miR-490-3p hsa-miR-6722-5p hsa-miR-7110-5p hsa-miR-216a-5p hsa-miR-552-5p hsa-miR-6796-3p hsa-miR-6851-5p hsa-miR-5001-3p
hsa-miR-4447 hsa-miR-6803-5p hsa-miR-616-5p hsa-miR-6516-5p hsa-miR-4478 hsa-miR-6763-3p hsa-miR-5587-3p hsa-miR-5693 hsa-miR-196b-5p hsa-miR-7851-3p hsa-miR-1273h-5p hsa-miR-3689b-3p hsa-miR-367-5p hsa-miR-6807-5p hsa-miR-498-5p hsa-miR-3194-3p hsa-let-7b-5p hsa-miR-30b-3p hsa-miR-3927-3p hsa-miR-1267 hsa-miR-6779-5p hsa-miR-302c-5p hsa-miR-92a-2-5p hsa-miR-4284 hsa-miR-6791-3p
hsa-miR-6751-5p hsa-miR-6804-5p hsa-miR-4423-5p hsa-miR-1234-3p hsa-miR-891b hsa-miR-196a-5p hsa-miR-105-5p hsa-miR-455-3p hsa-miR-6785-5p hsa-miR-6799-5p hsa-miR-485-5p hsa-miR-4472 hsa-miR-7160-5p hsa-miR-3689d hsa-miR-149-3p hsa-miR-1304-3p hsa-miR-1272 hsa-miR-6890-3p hsa-miR-3689a-3p hsa-miR-34a-5p
